Organism: Homo sapiens
Source: miEAA, miRBase Pubmed precursor

microRNAs (29):
hsa-mir-127, hsa-mir-134, hsa-mir-136, hsa-mir-154, hsa-mir-191, hsa-mir-200a, hsa-mir-200b, hsa-mir-224, hsa-mir-299, hsa-mir-323b, hsa-mir-329-1, hsa-mir-329-2, hsa-mir-369, hsa-mir-376a-1, hsa-mir-376a-2, hsa-mir-376b, hsa-mir-376c, hsa-mir-377, hsa-mir-379, hsa-mir-382, hsa-mir-409, hsa-mir-410, hsa-mir-412, hsa-mir-425, hsa-mir-429,
hsa-mir-431, hsa-mir-433, hsa-mir-451a, hsa-mir-452

microRNA set: 15891114
